Organism: Danio rerio
Source: FishEnrichr library GO Biological Process 2018
Set type: genes annotated to a Gene Ontology biological process

Genes (48):
aak1a, aak1b, bmp2k, cplane2, creb3l2, dmxl2, gosr1, inpp5f, llgl1, llgl2, ophn1, pacsin1a, pacsin1b, pacsin2, pacsin3, pllp, rab10, rab15, rab20, rab21, rab3aa, rab3ab, rab3b, rab3c, rab3da,
rab3db, rab4a, rab4b, rab5aa, rab5ab, rab5b, rab5c, rab8a, rab8b, rint1, septin4a, septin5a, septin5b, si:ch211-51c14, ston2, stxbp5a, stxbp5b, stxbp5l, unc119a1, unc119b, wnt11, zgc:162239, zgc:91999

Gene list: regulation of vesicle-mediated transport (GO:0060627)
